# peroxisomal membrane (GO:0005778)

Organism: Rattus norvegicus
Source: miEAA, GO Annotations indirect mature

microRNAs (4):
rno-miR-290, rno-miR-292-5p, rno-miR-93-5p, rno-miR-34a-5p
